Organism: Homo sapiens
Source: Probes & Drugs

Targets (5):
- CYP2C19 (cytochrome P450 family 2 subfamily C member 19): biochemical pActivity 5.0
- CYP2C9 (cytochrome P450 family 2 subfamily C member 9): biochemical pActivity 5.0
- CYP2D6 (cytochrome P450 family 2 subfamily D member 6 (gene/pseudogene)): biochemical pActivity 5.0
- CYP3A4 (cytochrome P450 family 3 subfamily A member 4): biochemical pActivity 5.0
- HDAC1 (histone deacetylase 1): cellular pActivity 7.17

Compound: PD083380
